Organism: Sus scrofa
Source: Gene Ontology annotations
Aspect: biological process
Evidence codes: IEA electronic annotation

Genes annotated directly (2):
- IL10 (interleukin 10): involved in, IEA
- TNF (tumor necrosis factor): involved in, IEA

Further genes annotated to more specific terms (9):
FOXP3, HFE, IFNB1, SLAMF1, SMAD7, TBX21, TGFB1, TGFB2, TGFB3

GO term: negative regulation of cytokine production involved in immune response
Any process that stops, prevents, or reduces the frequency, rate, or extent of cytokine production contributing to an immune response.
Identifier: GO:0002719
Synonyms: down-regulation of cytokine production during immune response
Parent terms: is a negative regulation of cytokine production; is a negative regulation of production of molecular mediator of immune response; is a regulation of cytokine production involved in immune response
Regulates: negatively regulates cytokine production involved in immune response
Child terms with annotated genes: negative regulation of T cell cytokine production (6); negative regulation of macrophage cytokine production (3)
